gamma-butyrobetaine dioxygenase activity (GO:0008336)
Homo sapiens, miEAA, GO Annotations indirect mature

microRNAs (4):
hsa-miR-4477a, hsa-miR-5583-3p, hsa-miR-616-3p, hsa-miR-6505-5p
